Set: negative regulation of toll-like receptor 4 signaling pathway
Species: Homo sapiens
Database: Harmonizome dataset GO Biological Process Annotations
Description: Any process that stops, prevents, or reduces the frequency, rate, or extent of toll-like receptor 4 signaling pathway. (Gene Ontology, GO_0034144)
Link: http://amigo.geneontology.org/amigo/term/GO:0034144
Set type: biological process
Association: gene-biological process associations from curated gene annotations
Measurement: association by literature curation

Genes (7):
- ACOD1 (aconitate decarboxylase 1)
- NR1D1 (nuclear receptor subfamily 1 group D member 1)
- RAB7B (RAB7B, member RAS oncogene family)
- TNFAIP3 (TNF alpha induced protein 3)
- BPIFB1 (BPI fold containing family B member 1)
- DAB2IP (DAB2 interacting protein)
- LYN (LYN proto-oncogene, Src family tyrosine kinase)
